# protein oligomerization (GO:0051259)

Organism: Danio rerio
Source: FishEnrichr library GO Biological Process 2018
Set type: genes annotated to a Gene Ontology biological process

Genes (31):
- hbba1 (hemoglobin, beta adult 1)
- aep1 (aerolysin-like protein)
- otol1a (otolin 1a)
- acvr1l (activin A receptor, type 1 like)
- p2rx3a (purinergic receptor P2X, ligand-gated ion channel, 3a)
- spast (spastin)
- letm1 (leucine zipper and EF-hand containing transmembrane protein 1)
- mcu (mitochondrial calcium uniporter)
- nrp2a (neuropilin 2a)
- hbba2 (hemoglobin, beta adult 2)
- hbae5 (hemoglobin, alpha embryonic 5)
- hbaa2 (hemoglobin, alpha adult 2)
- hbbe2 (hemoglobin beta embryonic-2)
- max (myc associated factor X)
- hbae3 (hemoglobin alpha embryonic-3)
- hbae1.1 (hemoglobin, alpha embryonic 1.1)
- bmpr1aa (bone morphogenetic protein receptor type 1Aa)
- ba2
- hbaa1 (hemoglobin, alpha adult 1)
- blm (BLM RecQ like helicase)
- mgaa (MAX dimerization protein MGA a)
- cpap (centrosome assembly and centriole elongation protein)
- rbmx (RNA binding motif protein X-linked)
- smad4a (SMAD family member 4a)
- dnm1l (dynamin 1L)
- slc22a7b.1 (solute carrier family 22 member 7b, tandem duplicate 1)
- glra1 (glycine receptor, alpha 1)
- hbbe3 (hemoglobin beta embryonic-3)
- si:ch211-5k11
- prmt8b (protein arginine methyltransferase 8b)
- hbae4 (hemoglobin alpha embryonic-4)
